CEP83 (Homo sapiens): relations recorded in MSigDB transcription factor motif sets

CEP83 has its expression controlled by ARNT; CREB1; E4F1; ETS1; ETS2; FOXF2; FOXO4; MIF; MYC; RFX1; STAT6.